Organism: Mus musculus
Source: miEAA, miRTarBase mature

microRNAs (2):
- mmu-miR-1903
- mmu-miR-1942

microRNA set: Nhlh2
